dosage compensation
Homo sapiens, Harmonizome dataset GO Biological Process Annotations 2015

Compensating for the two-fold variation in X:autosome chromosome ratios between sexes by a global activation or inactivation of all, or most of, genes on one or both of the X chromosomes. (Gene Ontology, GO_0007549)

Link: http://amigo.geneontology.org/amigo/term/GO:0007549
Set type: biological process

Genes (8):
- UPF1 (UPF1 RNA helicase and ATPase)
- RLIM (ring finger protein, LIM domain interacting)
- MACROH2A1 (macroH2A.1 histone)
- BRCA1 (BRCA1 DNA repair associated)
- EIF1 (eukaryotic translation initiation factor 1)
- SMCHD1 (structural maintenance of chromosomes flexible hinge domain containing 1)
- EXOSC10 (exosome component 10)
- MACROH2A2 (macroH2A.2 histone)
